# BIOCARTA_TALL1_PATHWAY

Organism: Homo sapiens
Source: MSigDB 2026.2.Hs, BioCarta pathways

TACI and BCMA stimulation of B cell immune responses. TACI and BCMA signal transduction pathway that enhances cell survival APRIL and BAFF (also called TALL-I and BLyS) are TNF family members that act as ligands for the BCMA and TACI receptors. Both APRIL and BAFF bind to both the BCMA and TACI receptors to activate the humoral immune response, stimulating B cell immunoglobulin production and proliferation. BAFF is found as a membrane bound form in T cells and a soluble form that is released from the cell to stimulate B cell proliferation and differentiation. As members of the TNF receptor gene family, BCMA and TACI interact with TRAF family members to transduce signals downstream to NF-kappaB activation and MAP kinase pathways. Abnormally active BAFF or APRIL signaling may play a role in autoimmune disorders such as lupus.

Members (15):
- CHUK (component of inhibitor of nuclear factor kappa B kinase complex)
- MAP3K14 (mitogen-activated protein kinase kinase kinase 14)
- MAPK14 (mitogen-activated protein kinase 14)
- MAPK8 (mitogen-activated protein kinase 8)
- NFKB1 (nuclear factor kappa B subunit 1)
- RELA (RELA proto-oncogene, NF-kB subunit)
- TNFRSF13C (TNF receptor superfamily member 13C)
- TNFRSF17 (TNF receptor superfamily member 17)
- TNFSF12 (TNF superfamily member 12)
- TNFSF12-TNFSF13 (TNFSF12-TNFSF13 readthrough)
- TNFSF13 (TNF superfamily member 13)
- TNFSF13B (TNF superfamily member 13b)
- TRAF2 (TNF receptor associated factor 2)
- TRAF3 (TNF receptor associated factor 3)
- TRAF6 (TNF receptor associated factor 6)
